Organism: Homo sapiens
Source: PathWhiz, Enrichment Map gene sets

Genes (6):
SULT2B1, SUOX, CHST11, BPNT1, SULT1A1, PAPSS2

Pathway: Sulfate Sulfite Metabolism
Identifier: PW000040
